Organism: Schizosaccharomyces pombe
Source: PomBase single-locus phenotype annotations

Genes whose perturbation gives this phenotype (11):
- mto1 (gamma tubulin complex linker Mto1): mto1delta (deletion, microscopy) PMID:36980258; mto1delta (deletion, microscopy) PMID:17881496; mto1delta (deletion, microscopy) PMID:15772152; 1 more
- int6 (translation initiation factor): int6delta (deletion, cell growth assay) PMID:11134033
- nda3 (beta-1 tubulin): nda3-KM311 (amino_acid_mutation, Not assayed or wild type, microscopy) PMID:2211869; alp12-1828 (nucleotide_mutation, Not assayed or wild type, microscopy) PMID:9658169
- mto2 (gamma tubulin complex linker Mto2): mto2delta (deletion, microscopy) PMID:15837798
- klp5 (kinesin-8 family plus-end directed microtubule motor Klp5): klp5delta (deletion, microscopy) PMID:25763975
- mal3 (microtubule-binding protein Mal3): mal3delta (deletion, microscopy) PMID:9348288; mal3+ (wild_type, Overexpression, microscopy) PMID:9348288
- atb2 (tubulin alpha 2): alp2-996 (nucleotide_mutation, Not assayed or wild type, microscopy) PMID:9658169
- kin1 (MARK/PAR-1 kinase Kin1): kin1+ (wild_type, Knockdown, microscopy) PMID:19597328
- imp1 (importin alpha family nuclear import signal receptor adaptor Imp1): imp1delta (deletion, cell growth assay) PMID:15937127; imp1delta (deletion, microscopy) PMID:25963819
- rsp1 (random septum position protein, DNAJ domain protein Rsp1): rsp1-1 (amino_acid_mutation, Not assayed or wild type, microscopy) PMID:15068790; rsp1delta (deletion, microscopy) PMID:15068790; rsp1+ (wild_type, Overexpression, microscopy) PMID:15068790
- ase1 (antiparallel microtubule cross-linking factor Ase1): ase1delta (deletion, microscopy) PMID:15689489

Phenotype: nucleus mislocalized towards cell tip during mitotic interphase
A physical cellular phenotype observed in the vegetative growth phase of the life cycle in which the nucleus is located near one cell tip (instead of at the midpoint of the long axis of the cell) during interphase of the mitotic cell cycle.
Identifier: FYPO:0003302
Synonyms: interphase nucleus mislocalized to cell tip; nuclear displacement towards cell tip during mitotic interphase; nucleus displaced towards cell tip during mitotic interphase; nucleus mislocalised to cell tip during mitotic interphase; nucleus mislocalized towards cell end during mitotic interphase; nucleus mislocalized towards cell tip during mitotic interphase during vegetative growth
Parent terms: is a mislocalized nucleus during vegetative growth
